# Fluorouracil Action Pathway

Organism: Homo sapiens
Source: SMPDB, Enrichment Map gene sets

Genes (1):
- TYMS (thymidylate synthetase)

Identifier: SMP0000470
